Gene set: MP:0004933 abnormal epididymis epithelium morphology
Species: Mus musculus
Database: Enrichr library MGI Mammalian Phenotype 2017
Set type: genes associated with a phenotype

Genes (14):
- Inhba (inhibin beta-A)
- Cyp11a1 (cytochrome P450, family 11, subfamily a, polypeptide 1)
- Pdgfa (platelet derived growth factor, alpha)
- Trpv6 (transient receptor potential cation channel, subfamily V, member 6)
- Brd4 (bromodomain containing 4)
- Serpina5 (serine (or cysteine) peptidase inhibitor, clade A, member 5)
- Pax8 (paired box 8)
- Esr1 (estrogen receptor 1 (alpha))
- Fshr (follicle stimulating hormone receptor)
- Ephb6 (Eph receptor B6)
- Ros1 (Ros1 proto-oncogene, receptor tyrosine kinase)
- Manba (mannosidase, beta A, lysosomal)
- Lgr4 (leucine-rich repeat-containing G protein-coupled receptor 4)
- THUMPD3-AS1
